# RPS6KA2

Organism: Homo sapiens
Source: Harmonizome dataset KEA Substrates of Kinases
Set type: kinase
Association: substrate-kinase associations from low-throughput or high-throughput phosphoproteomics data
Measurement: association by data aggregation

ribosomal protein S6 kinase, 90kDa, polypeptide 2. This gene encodes a member of the RSK (ribosomal S6 kinase) family of serine/threonine kinases. This kinase contains 2 non-identical kinase catalytic domains and phosphorylates various substrates, including members of the mitogen-activated kinase (MAPK) signalling pathway. The activity of this protein has been implicated in controlling cell growth and differentiation. Alternate transcriptional splice variants, encoding different isoforms, have been characterized. [provided by RefSeq, Jul 2008] (NCBI Entrez Gene Database, 6196)

Genes (16):
- BAD (BCL2 associated agonist of cell death)
- CREB1 (cAMP responsive element binding protein 1)
- DAPK1 (death associated protein kinase 1)
- EEF2K (eukaryotic elongation factor 2 kinase)
- ESR1 (estrogen receptor 1)
- FLNA (filamin A)
- FOS (Fos proto-oncogene, AP-1 transcription factor subunit)
- GMFB (glia maturation factor beta)
- GSK3B (glycogen synthase kinase 3 beta)
- L1CAM (L1 cell adhesion molecule)
- RPS6KA1 (ribosomal protein S6 kinase A1)
- RPS6KA2 (ribosomal protein S6 kinase A2)
- SLC9A1 (solute carrier family 9 member A1)
- SRF (serum response factor)
- STK11 (serine/threonine kinase 11)
- TSC2 (TSC complex subunit 2)

Link: http://www.ncbi.nlm.nih.gov/gene/6196
